Disease: autosomal dominant dyskeratosis congenita 3
Species: Mus musculus
Database: Alliance of Genome Resources disease annotations
Description: A dyskeratosis congenita that has material basis in an autosomal dominant mutation of the TINF2 gene on chromosome 14q12.
Identifier: DOID:0070018
Synonyms: DKCA3
Parent terms: is a Autosomal Dominant Dyskeratosis Congenita
Evidence codes: IEA electronic annotation

Associated genes (1):
- Tinf2 (Terf1 (TRF1)-interacting nuclear factor 2): implicated via orthology, IEA based on TINF2 (Hsa)
